nhr-10 (Nuclear hormone receptor family member nhr-10)
Caenorhabditis elegans, TFLink, small- and large-scale evidence

Targets (257):
pde-12, egas-1, prp-19, rpb-11, nra-2, pqn-51, srpa-68, eef-1G, ari-1.4, zip-4, ekl-4, eif-3.B, col-63, rpn-11, pfd-6, lgg-1, egg-5, mog-4, hsp-1, sti-1, chmp-7, pms-2, cls-2, gmps-1, rpl-18A,
ugt-20, rbg-1, vwa-8, atp-1, hpr-17, rsl-24D1, fbxb-85, ska-1, mrps-28, dnj-12, wdr-46, mrps-7, tag-280, ubq-2, vps-4, cct-1, ntl-11, npp-3, larp-1, icd-2, sip-1, rab-7, nrde-2, his-1, rfc-4,
atad-3, rad-54.L2, his-48, ahcy-1, nspc-17, acin-1, rpl-3, vps-51, rsr-1, gpd-2, scc-2, ima-2, rpl-7A, cap-2, ints-4, wwp-1, mdt-6, mtx-1, crh-1, eif-3.C, wapl-1, hach-1, kbp-4, mans-3, mig-5,
cul-3, mek-5, ttc-7, hrpu-1, rpl-35, rpl-24, dnj-9, ska-3, sdha-1, kin-14, eat-16, ech-6, vps-32.1, sqd-1, ddp-1, simr-1, lin-35, wve-1, akap-17A, clsp-1, epg-7, htz-1, hsp-90, set-26, nhr-47,
fbxb-72, nlp-34, lin-66, kars-1, spe-48, lin-54, nhl-2, mrpl-45, pro-1, ins-39, pqbp-1.1, zipt-11, slrp-1, rps-12, kat-1, kel-3, lgg-2, tasp-1, wip-1, rps-28, syx-5, swp-1, nhr-58, dnj-19, serp-1.1,
rpl-36, rps-14, tag-281, ubq-1, teg-1, trap-3, spcs-2, srbc-3, clu-1, cox-6B, nmad-1, rpl-23A.2, tin-9.1, mdt-19, mrg-1, fust-1, rps-20, srh-16, cox-5A, slc-25A42, pcaf-1, lig-4, ctf-4, dad-1, zip-2,
rps-3A, col-93, cdc-48.1, rps-19, mekk-3, cyc-2.1, hsp-60, set-21, frg-1, mex-1, gpap-1, nhr-68, pfd-1, lin-53, ran-5, acdh-9, hsp-3, fbxa-90, rpa-2, cbp-1, mes-2, rpn-3, ant-1.1, tba-2, hex-3,
haf-3, rps-10, hmgs-1, nlp-31, lin-9, scpl-3, egl-30, sec-61.B, rpl-12, imb-3, abcf-2, icd-1, efl-1, rps-27A, tomm-20, sly-1, dnsn-1, usp-39, cyc-1, eel-1, ztf-7, top-2, ndk-1, knl-3, bag-1,
phm-2, agt-2, jmjd-4, SRP54, dnj-13, vig-1, rps-15, srh-2, nhr-142, rpl-23, mev-1, swsn-3, mcrs-1, puf-9, vha-12, smr-1, rpb-7, metl-1, tag-340, cfim-1, rab-18, hsp-110, cdk-5, ears-2, cct-8,
tre-1, set-16, ppm-2, rpl-15, tos-1, ifet-1, apb-1, eef-2, rpl-41.2, fbxb-58, rde-2, cyn-1, drr-2, emb-1, eef-1A.1, dhs-25, nol-58, cdc-6, iff-2, hsr-9, pcn-1, rpl-11.2, sec-61.G, sri-5, pmp-2,
pdhk-2, micu-1, mcm-10, plp-2, par-2, anmt-2, his-3
